GO term: MMXD complex
Species: Canis lupus familiaris
Database: Gene Ontology annotations
Description: A protein complex that contains the proteins MMS19, MIP18 and XPD, localizes to mitotic spindle during mitosis, and is required for proper chromosome segregation.
Identifier: GO:0071817
Synonyms: MMS19-MIP18-XPD complex
Parent terms: is a protein-containing complex; part of spindle
Aspect: cellular component
Evidence codes: IBA biological aspect of ancestor; IEA electronic annotation

Genes annotated directly (3):
- CIAO2B (cytosolic iron-sulfur assembly component 2B): part of, IEA
- MMS19 (MMS19 homolog, cytosolic iron-sulfur assembly component): part of, IBA; IEA
- CIAO1 (cytosolic iron-sulfur assembly component 1): part of, IEA
